Organism: Homo sapiens
Source: Harmonizome dataset DGIdb Drug Targets 2026
Set type: drug
Association: protein-drug associations by data aggregation and curation
Measurement: association by data aggregation

Genes (8):
RGS4 HPGD ATXN2 ATAD5 KCNH2 ALDH1A1 MAPT VDR

Gene set: BROMOENOL LACTONE
Link: https://dgidb.org/results?searchType=drug&searchTerms=BROMOENOL LACTONE
